# Narrow palm

Organism: Homo sapiens
Source: Human Phenotype Ontology gene annotations

For children from birth to 4 years of age, the palm width is more than 2 SD below the mean; for children from 4 to 16 years of age the palm width is below the 5th centile; or, the width of the palm appears disproportionately narrow for its length.

Genes with this phenotype in their diseases (21):
- SNHG14 (small nucleolar RNA host gene 14): Prader-Willi syndrome (OMIM:176270, very frequent)
- GNB1 (G protein subunit beta 1): intellectual developmental disorder, autosomal dominant 42 (OMIM:616973, 1/13)
- SNORD115-1 (small nucleolar RNA, C/D box 115-1): Prader-Willi syndrome (OMIM:176270, very frequent)
- DPYSL5 (dihydropyrimidinase like 5): Ritscher-Schinzel syndrome 4 (OMIM:619435, 1/6)
- KMT2B (lysine methyltransferase 2B): intellectual developmental disorder, autosomal dominant 68 (OMIM:619934, 1/1)
- MAGEL2 (MAGE family member L2): Prader-Willi syndrome due to imprinting mutation (ORPHA:177910, occasional); Schaaf-Yang syndrome (OMIM:615547, 1/4); Prader-Willi syndrome (OMIM:176270, very frequent)
- SMS (spermine synthase): intellectual developmental disorder, X-linked, syndromic, Snyder-Robinson type (OMIM:309583)
- SNRPN (small nuclear ribonucleoprotein polypeptide N): Prader-Willi syndrome due to imprinting mutation (ORPHA:177910, occasional)
- KANSL1 (KAT8 regulatory NSL complex subunit 1): Koolen-de Vries syndrome (OMIM:610443, 5/22)
- PWRN1 (Prader-Willi region non-protein coding RNA 1): Prader-Willi syndrome (OMIM:176270, very frequent)
- AUTS2 (activator of transcription and developmental regulator AUTS2): Autism spectrum disorder due to AUTS2 deficiency (ORPHA:352490, occasional)
- MKRN3-AS1 (MKRN3 antisense RNA 1): Prader-Willi syndrome (OMIM:176270, very frequent)
- HERC2 (HECT and RLD domain containing E3 ubiquitin protein ligase 2): Prader-Willi syndrome (OMIM:176270, very frequent)
- VPS13B (vacuolar protein sorting 13 homolog B): Cohen syndrome (ORPHA:193, frequent); Cohen syndrome (OMIM:216550, 2/2)
- UBE3B (ubiquitin protein ligase E3B): oculocerebrofacial syndrome, Kaufman type (OMIM:244450)
- NPAP1 (nuclear pore associated protein 1): Prader-Willi syndrome (OMIM:176270, very frequent)
- SNORD116-1 (small nucleolar RNA, C/D box 116-1): Prader-Willi syndrome (OMIM:176270, very frequent)
- TOP2B (DNA topoisomerase II beta): B-cell immunodeficiency, distal limb anomalies, and urogenital malformations (OMIM:609296, 1/1)
- NDN (necdin, MAGE family member): Prader-Willi syndrome due to imprinting mutation (ORPHA:177910, occasional)
- PWAR1 (Prader Willi/Angelman region RNA 1): Prader-Willi syndrome (OMIM:176270, very frequent)
- MKRN3 (makorin ring finger protein 3): Prader-Willi syndrome (OMIM:176270, very frequent)

Identifier: HP:0004283
Synonyms: Narrow hand
Parent terms: is a Abnormal palm morphology
